# GOBP_RESPONSE_TO_VITAMIN

Organism: Homo sapiens
Source: MSigDB 2026.2.Hs, GO biological process

response to vitamin

Members (85):
- CYP1A1 (cytochrome P450 family 1 subfamily A member 1)
- SLC22A4 (solute carrier family 22 member 4)
- EPO (erythropoietin)
- CYP26B1 (cytochrome P450 family 26 subfamily B member 1)
- NFKBIZ (NFKB inhibitor zeta)
- KYNU (kynureninase)
- F7 (coagulation factor VII)
- CD4 (CD4 molecule)
- GPX1 (glutathione peroxidase 1)
- CCND1 (cyclin D1)
- SNAI2 (snail family transcriptional repressor 2)
- ALDH1A2 (aldehyde dehydrogenase 1 family member A2)
- PENK (proenkephalin)
- AQP3 (aquaporin 3 (Gill blood group))
- FOLR1 (folate receptor alpha)
- CYP24A1 (cytochrome P450 family 24 subfamily A member 1)
- MDM2 (MDM2 proto-oncogene)
- GDAP1 (ganglioside induced differentiation associated protein 1)
- ALPL (alkaline phosphatase, biomineralization associated)
- MN1 (MN1 proto-oncogene, transcriptional regulator)
- LEP (leptin)
- PIM1 (Pim-1 proto-oncogene, serine/threonine kinase)
- F5 (coagulation factor V)
- ITGA2 (integrin subunit alpha 2)
- STC2 (stanniocalcin 2)
- KL (klotho)
- FOLR3 (folate receptor gamma)
- ABRAXAS2 (abraxas 2, BRISC complex subunit)
- PPARD (peroxisome proliferator activated receptor delta)
- DNMT3A (DNA methyltransferase 3 alpha)
- TGFB1 (transforming growth factor beta 1)
- MIR125B1 (microRNA 125b-1)
- RXRA (retinoid X receptor alpha)
- HLCS (holocarboxylase synthetase)
- PHEX (phosphate regulating endopeptidase X-linked)
- TRIM25 (tripartite motif containing 25)
- TPCN2 (two pore segment channel 2)
- SNW1 (SNW domain containing 1)
- COL1A1 (collagen type I alpha 1 chain)
- EEF2 (eukaryotic translation elongation factor 2)
- BECN1 (beclin 1)
- ABCA1 (ATP binding cassette subfamily A member 1)
- KANK2 (KN motif and ankyrin repeat domains 2)
- CXCL10 (C-X-C motif chemokine ligand 10)
- BABAM2 (BRISC and BRCA1 A complex member 2)
- BCHE (butyrylcholinesterase)
- ALAD (aminolevulinate dehydratase)
- POSTN (periostin)
- CDON (cell adhesion associated, oncogene regulated)
- MTHFR (methylenetetrahydrofolate reductase)
- VDR (vitamin D receptor)
- FES (FES proto-oncogene, tyrosine kinase)
- FOLR2 (folate receptor beta)
- CASR (calcium sensing receptor)
- STC1 (stanniocalcin 1)
- CYP26A1 (cytochrome P450 family 26 subfamily A member 1)
- BGLAP (bone gamma-carboxyglutamate protein)
- RARA (retinoic acid receptor alpha)
- MAP1B (microtubule associated protein 1B)
- SHMT2 (serine hydroxymethyltransferase 2)
- SPP1 (secreted phosphoprotein 1)
- BRCC3 (BRCA1/BRCA2-containing complex subunit 3)
- OTC (ornithine transcarbamylase)
- SOD2 (superoxide dismutase 2)
- SRSF2 (serine and arginine rich splicing factor 2)
- BMP7 (bone morphogenetic protein 7)
- NCOA3 (nuclear receptor coactivator 3)
- GSTP1 (glutathione S-transferase pi 1)
- HSPA9 (heat shock protein family A (Hsp70) member 9)
- ASCL1 (achaete-scute family bHLH transcription factor 1)
- CYP27B1 (cytochrome P450 family 27 subfamily B member 1)
- SLC34A1 (solute carrier family 34 member 1)
- FGF23 (fibroblast growth factor 23)
- GATA4 (GATA binding protein 4)
- CDKN2D (cyclin dependent kinase inhibitor 2D)
- PDX1 (pancreatic and duodenal homeobox 1)
- SCAP (SREBF chaperone)
- SFRP1 (secreted frizzled related protein 1)
- PTH (parathyroid hormone)
- LRAT (lecithin retinol acyltransferase)
- BABAM1 (BRISC and BRCA1 A complex member 1)
- TYR (tyrosinase)
- CAT (catalase)
- GAS6 (growth arrest specific 6)
- TSPO (translocator protein)

Exact source: GO:0033273
